mRNA 5'-splice site recognition
Danio rerio, Gene Ontology annotations

Recognition of the intron 5'-splice site by components of the assembling spliceosome.

Identifier: GO:0000395
Synonyms: nuclear mRNA 5' splice site recognition; nuclear mRNA 5'-splice site recognition
Parent terms: is a mRNA splice site recognition; part of mRNA cis splicing, via spliceosome
Aspect: biological process
Evidence codes: IBA biological aspect of ancestor; IEA electronic annotation

Genes annotated directly (5):
- prpf39 (PRP39 pre-mRNA processing factor 39 homolog (yeast)): involved in, IBA
- sfswap (splicing factor SWAP): involved in, IBA
- si:ch211-114c17.1 (si:ch211-114c17.1): involved in, IBA
- si:dkeyp-104f11.2: involved in, IEA
- snrpc (small nuclear ribonucleoprotein polypeptide C): involved in, IEA; IBA
